Organism: Homo sapiens
Source: Enrichr library Jensen TISSUES
Set type: genes or proteins expressed in a tissue or cell type
Resource: http://tissues.jensenlab.org/

Genes (53):
- AC005082
- ACAN (aggrecan)
- ADAMTS13 (ADAM metallopeptidase with thrombospondin type 1 motif 13)
- ADAMTS5 (ADAM metallopeptidase with thrombospondin type 1 motif 5)
- ASIC3 (acid sensing ion channel subunit 3)
- BGN (biglycan)
- BMP2 (bone morphogenetic protein 2)
- BMP7 (bone morphogenetic protein 7)
- CASP3 (caspase 3)
- CILP (cartilage intermediate layer protein)
- COL11A2 (collagen type XI alpha 2 chain)
- COL1A1 (collagen type I alpha 1 chain)
- COL2A1 (collagen type II alpha 1 chain)
- COL6A1 (collagen type VI alpha 1 chain)
- COL9A1 (collagen type IX alpha 1 chain)
- COL9A2 (collagen type IX alpha 2 chain)
- COL9A3 (collagen type IX alpha 3 chain)
- COMP (cartilage oligomeric matrix protein)
- CTC-523E23
- CTD-2246P4
- DCN (decorin)
- FECH (ferrochelatase)
- FMOD (fibromodulin)
- FOXF1 (forkhead box F1)
- GDF5 (growth differentiation factor 5)
- HSPG2 (heparan sulfate proteoglycan 2)
- HTRA1 (HtrA serine peptidase 1)
- IDH1 (isocitrate dehydrogenase (NADP(+)) 1)
- IDH2 (isocitrate dehydrogenase (NADP(+)) 2)
- IL6 (interleukin 6)
- IVD (isovaleryl-CoA dehydrogenase)
- KLK8 (kallikrein related peptidase 8)
- LINC01562 (long independently transcribed non-coding RNA 1562)
- LUM (lumican)
- MMP1 (matrix metallopeptidase 1)
- MMP13 (matrix metallopeptidase 13)
- MMP2 (matrix metallopeptidase 2)
- MMP3 (matrix metallopeptidase 3)
- NGF (nerve growth factor)
- P4HA3 (prolyl 4-hydroxylase subunit alpha 3)
- PAX1 (paired box 1)
- RP11-363G2
- RP11-38F22
- RP4-639J15
- RPL34 (ribosomal protein L34)
- SOX9 (SRY-box transcription factor 9)
- TGFB1 (transforming growth factor beta 1)
- TGFB3 (transforming growth factor beta 3)
- TIMP1 (TIMP metallopeptidase inhibitor 1)
- TIMP3 (TIMP metallopeptidase inhibitor 3)
- TMEM51 (transmembrane protein 51)
- TNF (tumor necrosis factor)
- VCAN (versican)

Gene list: Intervertebral_disc
